Gene set: Serpiginous choroiditis
Species: Homo sapiens
Database: Enrichr library Rare Diseases AutoRIF ARCHS4 Predictions
Set type: genes associated with a disease
Resource: https://amp.pharm.mssm.edu/geneshot/

Genes (200):
AADAC, ACAA1, ACADS, ACADVL, ACE, ACE2, ACO2, ACSL5, ACSS2, ACY1, ADAMDEC1, ADH1C, ADI1, AGPAT2, AKR7A3, ALDOB, ANPEP, AOC1, APOA4, APOBEC1, ARHGEF16, ASL, B3GNT3, BAIAP2L2, BTNL3,
BTNL8, C11orf86, C1orf115, C2, CAPN5, CBLC, CCL15-CCL14, CDC42EP5, CDH17, CDHR2, CDHR5, CDX1, CDX2, CES2, CES3, CFB, CGN, CHP2, CLCA1, CLDN15, CLDN23, CLDN7, CLIC5, CLRN3, CMBL,
CPO, CREB3L3, CYP2C18, CYP2J2, CYP4F12, CYP4F2, DEFA5, DEFA6, DGAT1, DHRS11, DMBT1, DNM2, DPEP1, ENPEP, ENTPD5, ENTPD8, EPCAM, EPS8L2, EPS8L3, ESRRA, FABP1, FABP2, FAM3D, FCGBP, FCGRT,
FMO5, FUT3, G6PC1, GBA3, GJB1, GLYCTK, GMDS, GNA11, GPA33, GPT, GUCA2A, GUCA2B, GUCY2C, HDHD3, HHLA2, HKDC1, HNF4A, HSD11B2, IL22RA1, ISX, ITLN2, KHK, KIAA2013, KRT20, LDHD,
LGALS4, MALL, MAOA, MAOB, MEP1A, MGAT4B, MICALL2, MISP, MOGAT2, MPST, MTARC2, MTMR11, MTTP, MUC13, MUC17, MUC3A, MYH14, MYO15B, MYO1A, MYO1D, MYO7B, MYORG, NAALADL1, NHERF4, NR1H4,
NR1I2, NUCB1, OLFM4, OTC, PCK1, PCK2, PDLIM1, PEPD, PHGR1, PLA2G2A, PLCB3, PLEKHG6, PLS1, POR, PPP1R14D, PRAP1, PRR15L, PRSS8, PTPRH, RBP2, REEP6, REG3A, SDCBP2, SEC16B, SELENOP,
SEMA4G, SEPHS2, SERPINA1, SERPINB6, SI, SLC10A2, SLC13A2, SLC15A1, SLC17A4, SLC23A1, SLC26A3, SLC28A1, SLC2A2, SLC39A5, SLC46A3, SLC51B, SLC5A1, SLC5A12, SLC5A9, SLC6A19, SLC7A9, SLC9A3, SLCO2B1, ST14, ST6GALNAC1,
SUCLG2, SULT1A2, TCEA3, TFF3, TJP3, TKFC, TM4SF20, TM4SF5, TMBIM1, TMEM176A, TMEM253, TMEM37, TMEM54, TMEM82, TMIGD1, TRIM15, TRIM31, TRIP10, TSPAN8, UGT2A3, USH1C, VIL1, VILL, XPNPEP2, ZG16
